Organism: Escherichia coli K-12
Source: Gene Ontology annotations
Aspect: molecular function
Evidence codes: IBA biological aspect of ancestor; IDA direct assay; IEA electronic annotation; IMP mutant phenotype; NAS non-traceable author statement; RCA reviewed computational analysis

Genes annotated directly (13):
- bcr (multidrug efflux pump Bcr): enables, IMP PMID:20067529
- dppA: enables, IMP PMID:1702779; IMP PMID:1956284; IEA
- dppB: enables, IBA; RCA PMID:7536291
- dppC: enables, IBA; RCA PMID:7536291
- dppD: enables, IBA; RCA PMID:7536291
- dppF: enables, IEA; RCA PMID:7536291
- dtpA (dipeptide/tripeptide:H(+) symporter DtpA): enables, IDA PMID:17158458; IDA PMID:18485005; IBA; IEA
- dtpB (dipeptide/tripeptide:H(+) symporter DtpB): enables, IDA PMID:18485005; IBA; IEA
- dtpC (dipeptide/tripeptide:H(+) symporter DtpC): enables, IMP PMID:19703419; IMP PMID:24440353; IBA; IEA
- dtpD (dipeptide:H(+) symporter DtpD): enables, IDA PMID:25066136; IBA; IEA
- mdtK (multidrug efflux pump MdtK): enables, IMP PMID:20067529
- ydeE (dipeptide exporter): enables, IMP PMID:20067529; IBA
- yeeO (FMN/FAD exporter): enables, IMP PMID:20067529

Genes annotated directly: enables, IBA (6):
- nikB (Ni(2(+)) ABC transporter membrane subunit NikB)
- gsiD (glutathione ABC transporter membrane subunit GsiD)
- nikC (Ni(2(+)) ABC transporter membrane subunit NikC)
- sapB (putrescine ABC exporter membrane subunit SapB)
- ddpB (putative D,D-dipeptide ABC transporter membrane subunit DdpB)
- ddpC (putative D,D-dipeptide ABC transporter membrane subunit DdpC)

Complexes and other annotated entities (1):
- Dipeptide ABC transporter complex: enables, NAS PMID:9751644

Further genes annotated to more specific terms (1):
abgT

GO term: dipeptide transmembrane transporter activity
Enables the transfer of a dipeptide from one side of a membrane to the other. A dipeptide is a combination of two amino acids linked together by a peptide (-CO-NH-) bond.
Identifier: GO:0071916
Parent terms: is a oligopeptide transmembrane transporter activity
Child terms with annotated genes: secondary active p-aminobenzoyl-glutamate transmembrane transporter activity (1)
